Organism: Sus scrofa
Source: Gene Ontology annotations
Aspect: biological process
Evidence codes: IEA electronic annotation

Genes annotated directly (2):
- PEX16 (peroxisomal biogenesis factor 16): involved in, IEA
- SEC16B (SEC16 homolog B, endoplasmic reticulum export factor): involved in, IEA

GO term: ER-dependent peroxisome organization
A process of peroxisome organization in which assembly or arrangement of constituent parts takes place in the endoplasmic reticulum.
Identifier: GO:0032581
Synonyms: endoplasmic reticulum-dependent peroxisome organization; ER-dependent peroxisome organisation
Parent terms: is a peroxisome organization
